Organism: Homo sapiens
Source: Probes & Drugs

Targets (5):
- RAB9A (RAB9A, member RAS oncogene family): biochemical pActivity 5.45
- USP2 (ubiquitin specific peptidase 2): biochemical pActivity 4.7
- L3MBTL1 (L3MBTL histone methyl-lysine binding protein 1): biochemical pActivity 5.35
- PTPN11 (protein tyrosine phosphatase non-receptor type 11): biochemical pActivity 4.9
- LMNA (lamin A/C): biochemical pActivity 5.05

Compound: PD233039
